Ehlers-Danlos syndrome spondylodysplastic type 2
Drosophila melanogaster, Alliance of Genome Resources disease annotations

An Ehlers-Danlos syndrome that is characterized by aged appearance, developmental delay, short stature, craniofacial disproportion, generalized osteopenia, defective wound healing, hypermobile joints, hypotonic muscles, and loose but elastic skin and has material basis in compound heterozygous mutation in the B3GALT6 gene.

Identifier: DOID:0050802
Synonyms: EDSP2; EDSSPD2; Ehlers-Danlos syndrome, progeroid type, 2
Parent terms: is a autosomal recessive disease; is a Ehlers-Danlos syndrome
Evidence codes: IEA electronic annotation

Associated genes (1):
- beta3GalTII (beta-1,3-Galactosyltransferase II): implicated via orthology, IEA based on B3GALT6 (Hsa)
